Gene set: Takes none of the above medications 6177 100
Species: Homo sapiens
Database: Enrichr library UK Biobank GWAS v1
Set type: genes mapped to variants associated with a trait
Resource: https://www.ukbiobank.ac.uk/tag/gwas/

Genes (55):
- PHF13 (PHD finger protein 13)
- FGF5 (fibroblast growth factor 5)
- IGF2R (insulin like growth factor 2 receptor)
- LDLR (low density lipoprotein receptor)
- NOS3 (nitric oxide synthase 3)
- CYP1A2 (cytochrome P450 family 1 subfamily A member 2)
- FBN2 (fibrillin 2)
- RTL9 (retrotransposon Gag like 9)
- FTO (FTO alpha-ketoglutarate dependent dioxygenase)
- INSR (insulin receptor)
- UMOD (uromodulin)
- CDKN2B (cyclin dependent kinase inhibitor 2B)
- PLCB1 (phospholipase C beta 1)
- OPRL1 (opioid related nociceptin receptor 1)
- H3C8 (H3 clustered histone 8)
- TDRD15 (tudor domain containing 15)
- FES (FES proto-oncogene, tyrosine kinase)
- WNT9A (Wnt family member 9A)
- IP6K1 (inositol hexakisphosphate kinase 1)
- MC4R (melanocortin 4 receptor)
- ZFP91 (ZFP91 zinc finger protein, atypical E3 ubiquitin ligase)
- LPA (lipoprotein(a))
- UNC5C (unc-5 netrin receptor C)
- ARHGAP42 (Rho GTPase activating protein 42)
- MSL2 (MSL complex subunit 2)
- PCSK9 (proprotein convertase subtilisin/kexin type 9)
- PLEKHG1 (pleckstrin homology and RhoGEF domain containing G1)
- ZPR1 (ZPR1 zinc finger)
- APOE (apolipoprotein E)
- PLPP3 (phospholipid phosphatase 3)
- ATP2B1 (ATPase plasma membrane Ca2+ transporting 1)
- SOX6 (SRY-box transcription factor 6)
- MEF2C (myocyte enhancer factor 2C)
- TRIB1 (tribbles pseudokinase 1)
- LFNG (LFNG O-fucosylpeptide 3-beta-N-acetylglucosaminyltransferase)
- PIK3CG (phosphatidylinositol-4,5-bisphosphate 3-kinase catalytic subunit gamma)
- CLINT1 (clathrin interactor 1)
- CELSR2 (cadherin EGF LAG seven-pass G-type receptor 2)
- ACE (angiotensin I converting enzyme)
- SLC4A7 (solute carrier family 4 member 7)
- HLA-DQB1 (major histocompatibility complex, class II, DQ beta 1)
- CABCOCO1 (ciliary associated calcium binding coiled-coil 1)
- NEGR1 (neuronal growth regulator 1)
- CASZ1 (castor zinc finger 1)
- PPP2R1B (protein phosphatase 2 scaffold subunit Abeta)
- HLA-C (major histocompatibility complex, class I, C)
- ZC3HC1 (zinc finger C3HC-type containing 1)
- ZNF831 (zinc finger protein 831)
- ATXN2 (ataxin 2)
- IRS1 (insulin receptor substrate 1)
- RXFP2 (relaxin family peptide receptor 2)
- ABCG8 (ATP binding cassette subfamily G member 8)
- NPR3 (natriuretic peptide receptor 3)
- MAFB (MAF bZIP transcription factor B)
- GUCY1A1 (guanylate cyclase 1 soluble subunit alpha 1)
